GO term: oxidoreductase activity, acting on NAD(P)H, oxygen as acceptor
Species: Pseudomonas aeruginosa PAO1
Database: Gene Ontology annotations
Description: Catalysis of an oxidation-reduction (redox) reaction in which NADH or NADPH acts as a hydrogen or electron donor and reduces an oxygen molecule.
Identifier: GO:0050664
Parent terms: is a oxidoreductase activity, acting on NAD(P)H
Aspect: molecular function
Evidence codes: IEA electronic annotation

Genes annotated directly (1):
- PA4657 (hypothetical protein): enables, IEA
